Set: PMC3582569 F2
Species: Homo sapiens
Database: Enrichr library PFOCR Pathways 2023
Study: PMC3582569
Set type: genes read from a pathway figure of a published paper
Resource: https://pfocr.wikipathways.org/

Genes (9):
- RPIA (ribose 5-phosphate isomerase A)
- GAPDH (glyceraldehyde-3-phosphate dehydrogenase)
- FOS (Fos proto-oncogene, AP-1 transcription factor subunit)
- GALE (UDP-galactose-4-epimerase)
- XK (X-linked Kx blood group antigen, Kell and VPS13A binding protein)
- GAPDH-PS15
- NAGA (alpha-N-acetylgalactosaminidase)
- GAL (galanin and GMAP prepropeptide)
- GALT (galactose-1-phosphate uridylyltransferase)
